# phosphate:proton symporter activity

Organism: Bos taurus
Source: Gene Ontology annotations
Aspect: molecular function
Evidence codes: IDA direct assay

Enables the transfer of a solute or solutes from one side of a membrane to the other according to the reaction: phosphate(out) + H+(out) = phosphate(in) + H+(in).

Genes annotated directly (1):
- SLC25A3 (solute carrier family 25 member 3): enables, IDA PMID:9712911

Identifier: GO:0015317
Synonyms: phosphate ion carrier activity; phosphate:hydrogen symporter activity
Parent terms: is a phosphate transmembrane transporter activity; is a solute:proton symporter activity
